GO term: negative regulation of cell cycle
Species: Bos taurus
Database: Gene Ontology annotations
Description: Any process that stops, prevents or reduces the rate or extent of progression through the cell cycle.
Identifier: GO:0045786
Synonyms: down regulation of progression through cell cycle; down-regulation of progression through cell cycle; downregulation of progression through cell cycle; negative regulation of cell cycle progression; negative regulation of progression through cell cycle
Parent terms: is a negative regulation of cellular process; is a regulation of cell cycle
Regulates: negatively regulates cell cycle
Child terms with annotated genes: negative regulation of cell cycle process (154); negative regulation of mitotic cell cycle (112); negative regulation of meiotic cell cycle (12)
Aspect: biological process
Evidence codes: IBA biological aspect of ancestor; IEA electronic annotation; ISS sequence or structural similarity

Genes annotated directly (7):
- BMP4 (bone morphogenetic protein 4): involved in, IEA; ISS
- F1MFJ1: involved in, IBA
- NUPR2 (nuclear protein 2, transcriptional regulator): involved in, IBA
- RNF167 (ring finger protein 167): involved in, IBA; IEA
- TENT5B (terminal nucleotidyltransferase 5B): involved in, ISS; IEA
- TGFB1 (transforming growth factor beta 1): involved in, IEA; ISS
- ZNRF4 (zinc and ring finger 4): involved in, IBA

Genes annotated directly: involved in, IEA (16):
ALOX15B, BMP7, CDKN1A, CDT1, CEBPA, DSP, NUDT6, PPP1R13B, RHOB, RRP8, SIRT1, SUV39H1, TAF6, TP53BP2, TP53I13, TSC22D2

Genes annotated directly: involved in, ISS (4):
- THAP5 (THAP domain containing 5)
- NR4A1 (nuclear receptor subfamily 4 group A member 1)
- HPGD (15-hydroxyprostaglandin dehydrogenase)
- GATA3 (GATA binding protein 3)

Further genes annotated to more specific terms (163):
A0AAA9SKG6, A0ACM8Q8X2, ABRAXAS1, ANGEL2, APBB2, ATF2, ATF5, ATM, ATR, ATRIP, AURKB, BABAM1, BABAM2, BAZ1B, BIRC5, BLM, BRCA1, BRCC3, BRD7, BRINP1, BRINP2, BRINP3, BUB1, BUB1B, BUB3,
CCL2, CCND1, CCNF, CDC5L, CDC73, CDK1, CDK2AP2, CDK5RAP3, CDKN2B, CDKN2D, CENATAC, CHEK1, CHEK2, CHMP4C, CLOCK, CLSPN, CTNNB1, DACT1, DCUN1D3, DMRT1, DNA2, DONSON, DOT1L, DTL, DTX3L,
E2F1, E2F7, E2F8, EIF2AK4, ERCC6, ETAA1, FANCD2, FBXO43, FBXO5, FHL1, FOXC1, FOXN3, FZR1, GAS1, GPER1, GPNMB, GPR15LG, GTPBP4, HASPIN, HECA, HEXIM2, HINFP, HORMAD1, HORMAD2, HUS1,
INHBA, INIP, INTS3, INTS7, KANK2, KAT2A, KAT2B, KLF4, KNTC1, LOC101904477, LOC780876, LYN, MACROH2A1, MAD1L1, MAP3K20, MDC1, MEIOC, MIIP, MOS, MRNIP, NAA10, NABP1, NABP2, NAE1, NANOS2,
NBN, NEK11, NEK2, NHERF1, NME6, NOP53, PARP9, PDIK1L, PKMYT1, PLK1, POC5, PRPF19, RAD1, RAD17, RAD21, RAD9A, RAD9B, RB1, RBL1, RBM14, RBM46, RFWD3, RHNO1, RINT1, SAXO6,
SCRIB, SDE2, SKA1, SKA3, SMARCA5, SPDL1, STK35, STK38, TAOK1, TAOK2, TAOK3, TEX14, TICRR, TIMELESS, TIPIN, TIPRL, TMSB4, TOM1L1, TOM1L2, TOPBP1, TP53BP1, TPR, TRIM35, TRIM39, TRIP13,
TSNAX, TTK, UFL1, UIMC1, USP28, VPS4A, WAC, WAPL, ZFP36L2, ZFYVE19, ZW10, ZWILCH, ZWINT
